Structure: embryonic fissure
Species: Mus musculus
Database: Alliance of Genome Resources curated wild-type expression
Identifier: EMAPA:17169
Parent terms: part of retina
Aspect: anatomical structure

Genes expressed here (4):
- Bmpr1a (bone morphogenetic protein receptor, type 1A): (TS20, RNA in situ) PMID:7750489
- Dkk2 (dickkopf WNT signaling pathway inhibitor 2): (TS19, RNA in situ) PMID:10495270
- Ntn1 (netrin 1): (TS19, immunohistochemistry) PMID:31162046
- Pax2 (paired box 2): (TS20, RNA in situ) PMID:11830579
